Gene list: 16728981-SuppTable2
Species: Homo sapiens
Database: Harmonizome dataset GeneSigDB Published Gene Signatures
Study: PMID:16728981
Link: http://genesigdb.org/genesigdb/signaturedetail.jsp?signatureId=16728981-SuppTable2
Set type: PubMedID
Association: gene-PubMedID associations by PubMedID of publication reporting gene signature
Measurement: association by data aggregation

Genes (115):
CHD1L CRP UGGT2 FBXO34 ZXDA FAN1 ACSM3 C1orf216 PZP FOXA1 ZEB1 TBX2 TPSAB1 GCC1 FOXJ1 IFT74 THOC1 LPCAT4 SH3BP4 XPO1 AKAP7 ODAD2 IGSF3 BLK SCARB1
GRIN1 RND2 BTNL2 ID1 ACADVL LRRC19 GRID2 PROM1 LARGE1 CCHCR1 DDB2 TMEM97 TRH IDH3A INHBA ADCY9 ADCY6 RAB11FIP3 OTUD7B STON1 IFT52 KCNQ2 PLXND1 ZIC1 ZNF154
SEPTIN8 AREG RCN1 MAN2B1 GSS COCH TRAP1 FDPSP5 NEFL DOCK6 SGCD RPL35A ZNF3 ASXL1 NEK3 DIS3 SAPCD1 CASP9 ZBTB39 PDE1B TBL3 ANAPC5 HRAS ENPP2 PHKA1
SNRPA NLE1 TUBA8 TM4SF20 WDR4 ZNF667 HSPBP1 KRT15 GPR132 RPE65 CACNA2D3 VNN1 TAX1BP3 CHRNB1 PSKH1 PRR4 RPH3A FASTKD4 MSH3 MRPL2 TEAD1 NPR1 DDX11 HERC2P9 NEFH
GOLM1 ACY1 CELSR2 AMT ART1 PLEKHA5 RAI2 KNOP1 DNAI2 PON2 R3HDM1 POLDIP3 ATP6V0A2 DAG1 THPO
